GO term: swimming
Species: Mus musculus
Database: Gene Ontology annotations
Description: Self-propelled movement of an organism from one location to another through water, often by means of active fin movement.
Identifier: GO:0036268
Parent terms: is a locomotion
Aspect: biological process
Evidence codes: IMP mutant phenotype

Genes annotated directly (1):
- Ep300 (E1A binding protein p300): involved in, IMP PMID:19822209
